Phenotype: Porencephalic cyst
Species: Homo sapiens
Database: Human Phenotype Ontology gene annotations
Description: A cavity within the cerebral hemisphere, filled with cerebrospinal fluid, that communicates directly with the ventricular system.
Identifier: HP:0002132
Synonyms: Cavity within brain
Parent terms: is a Abnormal cerebral morphology

Genes with this phenotype in their diseases (32):
- ADAR (adenosine deaminase RNA specific): Aicardi-Goutières syndrome (ORPHA:51, very frequent)
- ARHGAP31 (Rho GTPase activating protein 31): Adams-Oliver syndrome (ORPHA:974, occasional)
- COL4A1 (collagen type IV alpha 1 chain): brain small vessel disease 1 with or without ocular anomalies (OMIM:175780, 8/10)
- COL4A2 (collagen type IV alpha 2 chain): brain small vessel disease 2A, autosomal dominant (OMIM:614483); autosomal recessive brain small vessel disease 2B (OMIM:621414, 1/2)
- COLGALT1 (collagen beta(1-O)galactosyltransferase 1): brain small vessel disease 3 (OMIM:618360, 1/2)
- CPLANE1 (ciliogenesis and planar polarity effector complex subunit 1): orofaciodigital syndrome type 6 (OMIM:277170, 1/12)
- DLL4 (delta like canonical Notch ligand 4): Adams-Oliver syndrome (ORPHA:974, occasional)
- DOCK6 (dedicator of cytokinesis 6): Adams-Oliver syndrome (ORPHA:974, occasional)
- EOGT (EGF domain specific O-linked N-acetylglucosamine transferase): Adams-Oliver syndrome (ORPHA:974, occasional)
- ESAM (endothelial cell adhesion molecule): neurodevelopmental disorder with intracranial hemorrhage, seizures, and spasticity (OMIM:620371, 2/2)
- FGFR1 (fibroblast growth factor receptor 1): encephalocraniocutaneous lipomatosis (OMIM:613001)
- GPX4 (glutathione peroxidase 4): spondylometaphyseal dysplasia, Sedaghatian type (OMIM:250220)
- HRAS (HRas proto-oncogene, GTPase): Linear nevus sebaceus syndrome (ORPHA:2612, frequent)
- IFIH1 (interferon induced with helicase C domain 1): Aicardi-Goutières syndrome (ORPHA:51, very frequent)
- KRAS (KRas proto-oncogene, GTPase): Linear nevus sebaceus syndrome (ORPHA:2612, frequent)
- LAMB1 (laminin subunit beta 1): cobblestone lissencephaly without muscular or ocular involvement (OMIM:615191)
- LSM11 (LSM11, U7 small nuclear RNA associated): Aicardi-Goutières syndrome (ORPHA:51, very frequent)
- NEK1 (NIMA related kinase 1): orofaciodigital syndrome II (OMIM:252100, occasional)
- NOTCH1 (notch receptor 1): Adams-Oliver syndrome (ORPHA:974, occasional)
- NRAS (NRAS proto-oncogene, GTPase): Linear nevus sebaceus syndrome (ORPHA:2612, frequent)
- OFD1 (OFD1 centriole and centriolar satellite protein): orofaciodigital syndrome I (OMIM:311200)
- PLOD3 (procollagen-lysine,2-oxoglutarate 5-dioxygenase 3): bone fragility with contractures, arterial rupture, and deafness (OMIM:612394, 1/2)
- RBPJ (recombination signal binding protein for immunoglobulin kappa J region): Adams-Oliver syndrome (ORPHA:974, occasional)
- RNASEH2A (ribonuclease H2 subunit A): Aicardi-Goutières syndrome (ORPHA:51, very frequent)
- RNASEH2B (ribonuclease H2 subunit B): Aicardi-Goutières syndrome (ORPHA:51, very frequent)
- RNASEH2C (ribonuclease H2 subunit C): Aicardi-Goutières syndrome (ORPHA:51, very frequent)
- RNU7-1 (RNA, U7 small nuclear 1): Aicardi-Goutières syndrome (ORPHA:51, very frequent)
- SAMHD1 (SAM and HD domain containing deoxynucleoside triphosphate triphosphohydrolase 1): Aicardi-Goutières syndrome (ORPHA:51, very frequent)
- SNRPB (small nuclear ribonucleoprotein polypeptides B and B1): Cerebrocostomandibular syndrome (ORPHA:1393, occasional); cerebrocostomandibular syndrome (OMIM:117650)
- TCTN3 (tectonic family member 3): orofaciodigital syndrome IV (OMIM:258860)
- TREX1 (three prime repair exonuclease 1): Aicardi-Goutières syndrome (ORPHA:51, very frequent)
- ZNHIT3 (zinc finger HIT-type containing 3): PEHO syndrome (ORPHA:2836, frequent)
